Organism: Drosophila melanogaster
Source: FlyBase phenotype annotations (phenotypic class, or the anatomical structure affected)

Genes whose perturbation gives this phenotype (5):
- acj6 (abnormal chemosensory jump 6): acj6<6> (somatic clone) PMID:17276922
- Chi (Chip): Chi<e5.5> PMID:17276922
- GluClalpha (Glutamate-gated chloride channel subunit alpha): GluClα<unedited> PMID:39231215
- TkR99D (Tachykinin-like receptor at 99D): TkR99D<RNAi.UAS> (chemical conditional) PMID:19625621
- tup (tailup): tup<isl-1> (somatic clone) PMID:17276922; tup<1> PMID:17276922

Phenotype: antennal lobe glomerulus VM2
Ventro-central glomerulus of the adult antennal lobe. It lies dorsomedial to glomerulus VA2 and ventromedial to glomerulus VM5.
Identifier: FBbt:00003947
Synonyms: antennal glomerulus VM2
Parent terms: is a adult olfactory antennal lobe glomerulus
